Organism: Mus musculus
Source: miEAA, miRTarBase mature

microRNAs (2):
mmu-miR-1981-5p, mmu-miR-1971

microRNA set: Rcbtb1
